# Echovirus 9 strain Barty VP2

Organism: Homo sapiens
Source: Enrichr library Virus-Host PPI P-HIPSTer 2020
Set type: human proteins that interact, or are predicted to interact, with a virus or viral protein
Resource: http://phipster.org/

Genes (53):
SELP, SRC, YWHAQ, SFN, CFHR4, VCAM1, GRB2, CFB, STAT1, SVEP1, CFH, ICAM1, YWHAZ, BAG3, EP300, SELL, SEZ6L2, CSMD1, YWHAE, CD55, CSNK2A1, SRPX, APOH, C1R, CD46,
ARHGEF4, FN1, CD8A, NPM1, YWHAG, TPO, YWHAH, SEZ6L, YWHAB, SELE, CFHR5, C1S, C4BPA, ELAVL1, C2, MASP2, NOTCH1, APP, PAPPA2, CR2, CSMD3, MDM2, SEZ6, CSMD2, SUSD4,
STAT3, FBLN7, F13B
